Organism: Mus musculus
Source: Mouse Genome Informatics, Mammalian Phenotype annotations of single-gene genotypes

Genes whose perturbation gives this phenotype (37):
- Syk (spleen tyrosine kinase): Syk<tm1Tyb>/Syk<tm1Tyb> PMID:15073337
- Ager (advanced glycosylation end product-specific receptor): Ager<tm1.1Arnd>/Ager<tm1.1Arnd> PMID:16403440
- Tmem64 (transmembrane protein 64): Tmem64<Gt(SYA242)Byg>/Tmem64<Gt(SYA242)Byg> PMID:23395171
- Farp2 (FERM, RhoGEF and pleckstrin domain protein 2): Farp2<tm1Akum>/Farp2<tm1Akum> PMID:20702777
- Plekhm1 (pleckstrin homology and RUN domain containing M1): Plekhm1<tm1.2Hzhao>/Plekhm1<tm1.2Hzhao> PMID:27777970
- Rin3 (Ras and Rab interactor 3): Rin3<tm1.1(KOMP)Vlcg>/Rin3<tm1.1(KOMP)Vlcg> PMID:33725152
- Thra (thyroid hormone receptor alpha): Thra<tm1Syc>/Thra<+> PMID:24914936
- Kl (klotho): Kl<kl>/Kl<kl> PMID:10430604
- Lrrk1 (leucine-rich repeat kinase 1): Lrrk1<tm1.1Smo>/Lrrk1<tm1.1Smo> PMID:23526378
- Tnfsf11 (tumor necrosis factor (ligand) superfamily, member 11): Tnfsf11<tm1.2Htaka>/Tnfsf11<tm1.2Htaka> PMID:21909105
- Esrra (estrogen related receptor, alpha): Esrra<tm1Vgi>/Esrra<tm1Vgi> PMID:20519122
- Clcn7 (chloride channel, voltage-sensitive 7): Clcn7<tm1Tjj>/Clcn7<tm1Tjj> PMID:11207362; Clcn7<tm1.1Teti>/Clcn7<+> PMID:24185277
- Snx10 (sorting nexin 10): Snx10<em1Ael>/Snx10<em1Ael> PMID:32278070; Snx10<em2Ael>/Snx10<em2Ael> PMID:32278070
- Lrp5 (low density lipoprotein receptor-related protein 5): Lrp5<Gt(OST164883)Lex>/Lrp5<Gt(OST164883)Lex> PMID:17147489
- Hivep3 (human immunodeficiency virus type I enhancer binding protein 3): Hivep3<tm1Glm>/Hivep3<tm1Glm> PMID:22573816
- Rab33b (RAB33B, member RAS oncogene family): Rab33b<em1Rmr>/Rab33b<+> PMID:37359363
- hydro: hydro/? PMID:24227694
- Phex (phosphate regulating endopeptidase homolog, X-linked): Phex<Ska1>/Phex<Ska1> PMID:12414538
- Cd68 (CD68 antigen): Cd68<tm1Xfen>/Cd68<tm1Xfen> PMID:21991369
- Cd47 (CD47 antigen (Rh-related antigen, integrin-associated signal transducer)): Cd47<tm1Fpl>/Cd47<tm1Fpl> PMID:19276363
- Adrb2 (adrenergic receptor, beta 2): Adrb2<tm1Bkk>/Adrb2<tm1Bkk> PMID:15724149; Adrb2<tm1Bkk>/Adrb2<+> PMID:15724149
- Gt(ROSA)26Sor (gene trap ROSA 26, Philippe Soriano): Gt(ROSA)26Sor<tm1.2(CAG-PLS3,-GFP)Bwir>/Gt(ROSA)26Sor<+> PMID:30204862
- Ccdc154 (coiled-coil domain containing 154): Ccdc154<ntl>/Ccdc154<ntl> PMID:20121924
- Traf6 (TNF receptor-associated factor 6): Traf6<tm1Mak>/Traf6<tm1Mak> PMID:10215628
- Il20ra (interleukin 20 receptor, alpha): Il20ra<tm1.1Misc>/Il20ra<tm1.1Misc> PMID:21844205
- Siglec15 (sialic acid binding Ig-like lectin 15): Siglec15<tm1Yohi>/Siglec15<tm1Yohi> PMID:23238125
- Nos2 (nitric oxide synthase 2, inducible): Nos2<tm1Mrl>/Nos2<tm1Mrl> PMID:15777672
- Atp6v0d2 (ATPase, H+ transporting, lysosomal V0 subunit D2): Atp6v0d2<tm1Ywc>/Atp6v0d2<tm1Ywc> PMID:17128270
- Csf1 (colony stimulating factor 1 (macrophage)): Csf1<tm1.2Sabw>/Csf1<tm1.2Sabw> PMID:21958845
- Ifngr1 (interferon gamma receptor 1): Ifngr1<tm1Agt>/Ifngr1<tm1Agt> PMID:21308779
- Fndc5 (fibronectin type III domain containing 5): Fndc5<tm1.1Brsp>/Fndc5<tm1.1Brsp> PMID:30550785
- Tyrobp (TYRO protein tyrosine kinase binding protein): Tyrobp<tm1.1Viv>/Tyrobp<tm1.1Viv> PMID:15632019; Tyrobp<tm1Lll>/Tyrobp<tm1Lll> PMID:15073337
- Pmepa1 (prostate transmembrane protein, androgen induced 1): Pmepa1<em1Akt>/Pmepa1<em1Akt> PMID:33484199
- Gpr65 (G-protein coupled receptor 65): Gpr65<Tn(sb-lacZ,GFP)T1.88Jtak>/Gpr65<Tn(sb-lacZ,GFP)T1.88Jtak> PMID:24221084
- Src (src proto-oncogene, non-receptor tyrosine kinase): Src<tm1Sor>/Src<tm1Sor> PMID:1997203
- Gab2 (growth factor receptor bound protein 2-associated protein 2): Gab2<tm1Pngr>/Gab2<tm1Pngr> PMID:15750601
- Spp1 (secreted phosphoprotein 1): Spp1<tm1Rit>/Spp1<tm1Rit> PMID:11181551

Phenotype: decreased bone resorption
reduced amount of degradation of the organic and inorganic phases of bone by absorption, usually by the abnormal function or number of osteoclasts
Identifier: MP:0004993
Synonyms: reduced bone resorption
Parent terms: is a abnormal bone resorption
